Organism: Rattus norvegicus
Source: Wikipathways, Enrichment Map gene sets

Genes (23):
Gpx3, Sod1, Mtr, Gpx1, Cat, Ptgis, Cbs, Gsr, Fads2, Msrb1, Alox5, Selenok, Txnrd2, Selenow, Xdh, Pnpo, Gpx6, mt-Co2, mt-Co1, Ptgds, Kmo, Tbxt, Mthfr

Pathway: Folic acid network
Identifier: WP1311
